nuclear cataract
Homo sapiens, Harmonizome dataset HPO Gene-Disease Associations

A nuclear cataract is an opacity or clouding that develops in the lens nucleus. That is, a nuclear cataract is one that is located in the center of the lens. The nucleus tends to darken changing from clear to yellow and sometimes brown. (Human Phenotype Ontology, HP_0100018)

Link: http://compbio.charite.de/hpoweb/showterm?id=HP:0100018
Set type: phenotype
Association: gene-phenotype associations by mapping disease genes to disease phenotypes
Measurement: association by data aggregation

Genes (9):
- CRYBB1 (crystallin beta B1)
- CRYBB3 (crystallin beta B3)
- WFS1 (wolframin ER transmembrane glycoprotein)
- NHS (NHS actin remodeling regulator)
- HSF4 (heat shock transcription factor 4)
- CRYGC (crystallin gamma C)
- FTL (ferritin light chain)
- VIM (vimentin)
- GJA8 (gap junction protein alpha 8)
